dihydropyrimidinase activity
Aspergillus nidulans FGSC A4, Gene Ontology annotations

Catalysis of the reaction: 5,6-dihydrouracil + H2O = 3-ureidopropionate.

Identifier: GO:0004157
Parent terms: is a hydrolase activity, acting on carbon-nitrogen (but not peptide) bonds, in cyclic amides
Aspect: molecular function
Evidence codes: IEA electronic annotation

Genes annotated directly (1):
- ANIA_08418 (hydantoinase/dihydropyrimidinase family protein): enables, IEA
